microRNA set: AC006128.2
Species: Homo sapiens
Database: miEAA, NPInter mature

microRNAs (4):
- hsa-miR-485-3p
- hsa-miR-331-3p
- hsa-miR-6884-5p
- hsa-miR-670-5p
